Organism: Homo sapiens
Source: ChIP-Atlas target genes
Method: ChIP-seq peaks within 1 kb of the transcription start site, averaged over public experiments; at most 1,000 genes are listed

Genes ranked by mean peak score (1000):
LRP6, NFYC, CZIB, NAPA, B3GALNT2, CLIC4, RPS21, TSLIG3C, URB2, TAF5L, NUCKS1, ZNF233, DRC8, DPY19L2, USP9X, BCL2L1, TPRN, CTDP1, DYRK1B, MTF1, ZFP14, SIRT2, NFKBIB, BRWD1, ZSWIM7,
TTC19, MAN1C1, TSLIG1, RBBP4, KIF1B, CAPNS1, FBXO48, APLF, GNG12, CALCOCO1, WASF2, HNRNPR, POLR2J3, TAB1, SLC39A6, PIK3R3, CYB5A, MCL1, LNPEP, ZKSCAN3, TRDMT1, ARHGAP19, NUP153, USP30, SRCAP,
LOC730183, NADK2, RGL1, ARPC5, AP3M1, ADK, MAT2A, RPS19, HOXC13, LYRM2, PACS2, BRF1, HGS, CCDC137, ARL16, FHIP2B, WDR87, SIPA1L3, SLC41A1, ZFP30, MYO3A, C15orf61, TMEM263, NEIL2, UFL1,
MCOLN3, PAPOLA, MDM4, MAPK7, B9D1, PPP1R12A, L2HGDH, DMAC2L, ZNF529, ZNF382, PSMA5, CUX1, MAP3K10, CENPM, ZCCHC3, SERTAD3, MYNN, DNAJC28, GPBP1, SDHAF4, ARIH1, SLC35A1, WHR1, DXO, LTV1,
SEC14L1, GOLPH3, RAD52, CCDC169-SOHLH2, CCDC169, YTHDF2, ATP6V0E1, HNRNPL, HCFC2, GLT8D2, FBXO27, SHKBP1, ARHGEF10, AGFG2, HDGFL3, RUFY2, DRG1, ATP2B1, CREBRF, PHLDB3, PARPBP, NUP37, SUCO, ADNP2, PARP8,
MAD1L1, MINDY2, ZNF740, SCRN2, CSAD, DNMT1, TGIF1, TMED5, CCDC18, ZNF284, EP300, CDKN1B, ZNF227, HSP90B1, IQGAP2, VIRMA, WDR20, HSP90AA1, GBA1, EIF1AX, SIRT5, GSPT1, PANK2, MTRFR, HFM1,
HMCES, PIGS, ETF1, ADPGK, HOMEZ, RAB4B, TAGLN2, NFKB2, GEMIN8, CD164, HTT, MRPL33, UBALD2, ENOX1, WDR37, ZNF565, ZNF146, RTKN, SRSF1, ALAD, UBFD1, EARS2, NHLRC2, DCLRE1A, CXADR,
STARD4, NKIRAS2, DNAJC7, RFC3, ZBTB37, LEMD2, STMP1, ZNF644, XPC, LSM3, GMEB2, ATP23, PDE8A, CAMTA2, WDTC1, PPP2R5A, SUPT3H, LZTS3, KDSR, SLC16A13, ZSWIM6, SHOC2, BBIP1, PRKG1, USP33,
TECPR1, TDRKH, SFXN2, ARL3, AP1G2, TMEM94, HES1, ACBD3, EEA1, TRIP6, EIF2D, CLTA, RPS6KA5, DGLUCY, MXD3, NDUFB3, HYCC2, LAMTOR4, HDAC1, SETD5, TTC17, SLC29A2, ME1, SERBP1, INPP5F,
PLD3, C19orf47, PITPNB, GNAS, CLK2, USP32, POLR3G, MBLAC2, CBR3, TCTN1, STXBP5, POLR3D, EVL, PAFAH1B1, RAD51D, SMPDL3A, FBXO7, PALS1, SYNJ1, CAMKK1, AFF4, CDK4, DLX4, WDR43, NTAQ1,
FNDC3A, XPNPEP3, ST13, UBAP2, MANBAL, ASXL1, FAM117A, RCBTB2, RASA4B, PYROXD1, PSMC4, PHIP, STMN1, SLC25A45, TMEM170A, MECR, FYN, MTF2, DBP, CCDC186, SPIRE1, PSMG2, LARP4, ZNF420, TPM3,
TRIM46, KRTCAP2, TOB1, NLGN1, FNIP1, SDCCAG8, PYCR2, CEP170, GPRC5A, LYPD5, ZNF335, ZNF488, FBXO17, CASD1, PRADC1, CCT7, ZBTB11, MGAT1, LARP1, MTMR14, ACAD9, ELP5, CTDNEP1, POU3F1, CDKN2C,
ABCA5, DPF1, GPSM2, NUP188, DOLK, AFG3L2, ARRB2, TBC1D5, RSBN1L, VPS26C, DMKN, C6orf136, MRPL55, APEH, RPL22, MTMR4, HMGN3, PDE4DIP, SPOP, LIMS1, TMEM123, ACTN1, ABCB10, UIMC1, TTLL12,
ZCWPW1, MEPCE, ADD3, TGFBR3, PPP1R3B, STK38, GOPC, ODAD2, FXR1, NARF, CCSAP, ADD1, ACAA2, NBEA, MARCHF8, LEKR1, EIF5, RAB11A, OSMR, INTS3, ALDH3A2, UBE2Q1, THAP5, DNAJB9, TRAF6,
RAG1, KCTD3, ADGRG6, CERS5, RNF187, TMEM38A, SMIM7, FAM86B1, NCBP3, KMT2B, SLC25A23, IKZF5, ACADSB, CELSR3, ITGB1, ATXN3, TVP23B, DDX3X, SERPINI1, PDCD10, CDC5L, PDIA4, NCOA4, MEGF8, IST1,
TRIM24, SLCO4C1, ZNF789, NAP1L1, TM2D3, RASA4, VPS72, NUTF2, FAM76A, CENPT, LOC101927572, ALKBH6, SPATA24, CIZ1, SYNCRIP, CXXC1, HNRNPA0, VPS37A, CNOT7, SLC39A11, PLPBP, MTRR, FASTKD3, MTHFR, CLCN6,
CCDC91, OGFRL1, RASA2, AGTRAP, STAT2, KAT7, ST3GAL2, HOXB9, ABCF3, SNUPN, ASH2L, TAB2, NIM1K, NAA16, MTRF1, NOP14, GRK4, SEC22C, NKTR, GID4, DUSP14, ATPAF2, SMC3, JPT2, TIPIN,
TNFRSF19, THBS3, MTX1, TTLL4, TTF2, EPN2, PNRC1, IKBIP, FAM117B, APAF1, FOXO3B, SPDYE14, SPDYE10, TRIM9, UBQLN4, LAMTOR2, LIG3, AATF, CTTNBP2, SMIM13, RNF114, THAP10, LRRC49, FBXO4, NABP2,
EXD1, CHP1, ADI1, PANK3, MTIF2, NDFIP2, COG2, ZNF184, LPCAT3, P3H1, COXFA4, DENND4B, TIPARP, DHX34, CREM, VCF1, MTNAP1, RAB5B, DIPK1A, SSBP3, SNAP29, PI4KA, MED14, FAM13B, SDHC,
RMDN2, FZD2, SLC25A42, PTCH2, GGPS1, ARID4B, ZNF384, RANGAP1, POLI, C1orf21, UCP2, DDTL, DDT, TULP3, ARF3, WAC, ZYX, ZNF792, NRSN2, ELK1, COMTD1, SKA3, POLD2, MRPL57, SPECC1,
EIF4A1, JMJD1C, PSPH, CCT6A, BRAF, ADAM22, LIPA, LAMB1, INKA2, TMEM9, LMNB1, BDKRB2, GATA2, ENO1, ATF4, PSMG1, NT5DC1, XKR6, SLC37A3, TAF9, STX8, RAD17, CFAP52, AK6, NAV2,
C1orf174, DHCR24, MLF2, SLC35B2, RTL8B, ZNF277, TARS3, RALBP1, FAM149B1, ECD, DOCK4, ATG101, VGLL4, CUL7, HOXA11, ZSCAN12, CEBPA, MPHOSPH6, SLC30A7, EXTL2, DUSP6, DYM, TENT5C, SNX21, ALDOA,
ABHD12, POLG, RPAIN, PIK3R1, NUP88, UPF2, STX4, IPO8, STOML1, PML, PINX1, SNRNP70, LRRC8B, FADS2, FADS1, CBX8, RAB8A, APLP1, ZNF607, WDR26, ZNF513, VPS13A, RRAGD, IGFBP6, PTGER2,
ATF7-NPFF, ATF7, ITPR2, ARHGEF12, MYO1D, LOC100421372, HSPA14, CDNF, VPS29, SMAD3, RAD9B, PEX6, PLPP1, GPR180, KCNH1, RBL1, NDUFAF6, CCNE2, TOB2, BAZ1A, TMEM18, SNAPC5, SLC25A37, ATG5, KCNK5,
BTF3L4, PRKDC, MCM4, PRKAB2, MAFB, CHD1L, TESK1, SLC30A1, CCNJ, MAPK1, DCP1B, RDH14, RELL1, LRCH4, KIF14, FBXO24, ZNF786, PPARG, MYO9B, HLTF, HAUS8, GPHN, DST, SYCE3, RNF138,
CHMP7, CCNI, PDE6D, DDAH2, COPS7B, PTPN2, ZFYVE16, BCOR, NRL, DCAF11, HOXB7, XIAP, LINS1, ASB7, ZNF711, SATL1, NAP1L4, ITPK1, ADSS2, LUC7L2, DPP3, RCOR3, OAZ2, NAGK, GCFC2,
SRPRA, ESYT1, GDPD1, NUFIP1, MIEF2, ISCA1, GPALPP1, SMIM10, TOE1, TMEM147, MUTYH, ZNRF2, CYP1A1, AP3S1, HDGFL2, DOLPP1, CDK17, SSH2, EFCAB5, CCDC88A, STX17, SHBG, SAT2, HSD17B12, SHTN1,
SREBF2, ZNF286A, EPHX4, ADRB2, GNAQ, KIF21A, SERTAD1, PGK1, ATAD1, AKR1B1, KAT2B, HDAC2, DYRK3, CCNA1, EVI5L, ADGRL2, TET1, MANSC1, LRRC42, IFT25, DNM1L, TMBIM4, METTL15, MED31, KIF18A,
C17orf100, ZBTB8B, OGDH, ZNF33A, ZNF140, MLLT11, CDC42SE1, COMMD10, CEP131, SOCS5, ING2, ZNF436, MEF2D, LSR, IRAK1BP1, TFAM, SYNRG, BAMBI, PLD1, CCDC38, AMDHD1, SNX14, MIER1, DNAI4, ARMC2,
ZBTB4, POLR2A, PJA2, TFPI2, ZNF410, SNAP47, MARCHF7, JMJD4, SND1, CD63, YARS1, WDFY2, S100PBP, TIGD6, HMGXB3, EMB, ZNF594, SBF1, SLC11A2, SEMA4B, FUCA2, TVP23C, FAM222B, ZNF791, ZNF490,
TRERF1, CC2D1B, PPP2R5B, YRDC, PCGF1, C1orf122, RNASE4, MCCC2, ANG, RAD18, LRRC34, KIZ, DDX19B, AIG1, AARS1, OSBPL1A, NFKBIE, LACTB, IDI1, CYP51A1, POLR3B, ZNF674, LHFPL6, ANXA7, STT3A,
DENND2B, TUT4, PHF6, AGPAT5, ADGRL1, COP1, PPP3CB, UST, SPART, UGP2, TMEM184B, SAP130, TSNAX, PRRT4, CNDP2, ZHX3, PDP2, IGSF9, TMEM138, CYB561A3, PHLDB2, KATNAL1, IGDCC3, TLR5, MTCL1,
MAPK1IP1L, CDKL5, ZNF517, PIM1, ID3, COQ8A, AP1AR, TMEM187, SATB1, INO80, HGH1, HCFC1, ZNF282, MYBL2, GDF5, FIGNL1, CEP250, SLC12A5, NAGLU, KDM3A, ZFAND3, DIS3L2, TSEN34, RBMS1, MBOAT7,
AKAP19, TSPAN9, WEE1, ARHGAP26, KCTD15, CDKN2A, TTC3, TEKT3, TZMP1, SLC20A1, PIGP, IFT88, OSBPL9, INIP, FANCA, TTLL1, MSRA, CASP2, TPR, ODR4, TSEN54, PDIK1L, CASKIN2, ATXN7L1, MLLT3,
ROCK1, RIPOR3, UNK, SUFU, CALM1, CR2, CDC42EP4, TRIAP1, C18orf21, PHLPP1, MARCHF4, DDX59, SNAP91, HSP90AB1, BUB3, SMPD1, PKM, NAA80, HYAL3, HIC1, DTWD2, ANKRD36C, YWHAG, SPRYD7, IGDCC4,
B4GALT3, MYLIP, CENPS-CORT, CENPS, BRD10, SPATA1, GNG5, PCBP2, CASP7, TMTC4, RPL26L1, R3HCC1L, KPNB1, BLOC1S5, TSR1, SGSM2, SMG7, NEIL1, NAA60, IREB2, CTH, TFB1M, HAGH, FAHD1, HYCC1,
ZNF438, RNMT, PRDX6, MIMS1, ODAD1, APH1A, GADD45A, EFHD2, MTRES1, IFNAR2, GPRC5C, VPS16, PCED1A, KAZALD1, ELOVL1, STEAP1, NEURL2, MLLT6, CTSA, CNR1, IQGAP1, SERPINB8, NCDN, KIAA0319L, AFF1,
MSH2, ZNF25, PPIC, NFXL1, MAST4, ELK4, AMMECR1, DHRS12, FAR1, PDGFRL, INO80C, ZFP69B, NF1, SLC35A4, NCOA7, APBB3, BLVRB, ZNF326, TOGARAM1, LPIN2, KLHL28, ZNF7, MORN4, HSPA5, ATAT1,
SLC12A2, ZNF593, LOC101928841, C1orf232, MYL5, ETV5, ATP5ME, ADRM1, TRIM65, ZSCAN20, RASAL2, ZNF34, USP24, RMDN1, EZR, DIMT1, PAK2, GNA13, VEZF1, DMXL2, PIAS1, ELMO2, TPT1, TLNRD1, RBM4,
NANP, AMZ2, PIKFYVE, MAFG, LOC390877, GTF2F1, MTHFD2L, MAPRE1, CEBPG, RND2, LCOR, PPP1R18, PCIF1, NDUFV3, MAT2B, PRKCA, TMEM237, S100A13, MLLT10, CHTOP, COPS7A, TCF7L1, PYGO2, LOC101928120, EID2B

Factor: GLIS2 (GLIS family zinc finger 2)
